Organism: Homo sapiens
Source: Probes & Drugs

Targets (11):
- SMN1 (survival of motor neuron 1, telomeric): biochemical pActivity 4.9
- AMPC: biochemical pActivity 4.0
- KDM4E (lysine demethylase 4E): biochemical pActivity 4.4
- LMNA (lamin A/C): biochemical pActivity 5.05
- RAB9A (RAB9A, member RAS oncogene family): biochemical pActivity 5.75
- RECQL (RecQ like helicase): biochemical pActivity 5.05
- MAPT (microtubule associated protein tau): biochemical pActivity 5.0
- NPC1 (NPC intracellular cholesterol transporter 1): biochemical pActivity 5.5
- RELA (RELA proto-oncogene, NF-kB subunit): biochemical pActivity 5.25
- NFKB2 (nuclear factor kappa B subunit 2): biochemical pActivity 5.25
- NFKB1 (nuclear factor kappa B subunit 1): biochemical pActivity 5.25

Compound: WAY-656665
